# aspirin-induced respiratory disease

Organism: Xenopus laevis
Source: Alliance of Genome Resources disease annotations
Evidence codes: IEA electronic annotation

An intrinsic asthma that is characterized by severe and prolonged airway obstruction after the ingestion of aspirin or other non-steroidal anti-inflammatory drugs.

Associated genes (25):
- tbx21.L (T-box 21 L homeolog): implicated via orthology, IEA based on TBX21 (Hsa)
- ptgs2.L (prostaglandin-endoperoxide synthase 2 L homeolog): marker via orthology, IEA based on PTGS2 (Hsa)
- alox5.L (arachidonate 5-lipoxygenase L homeolog): implicated via orthology, IEA based on ALOX5 (Hsa)
- ptgir.S (prostaglandin I2 receptor S homeolog): implicated via orthology, IEA based on PTGIR (Hsa)
- ptger3.L (prostaglandin E receptor 3 L homeolog): implicated via orthology, IEA based on PTGER3 (Hsa)
- ptgir.L (prostaglandin I2 receptor L homeolog): implicated via orthology, IEA based on PTGIR (Hsa)
- cacng6.S (calcium channel, voltage-dependent, gamma subunit 6 S homeolog): implicated via orthology, IEA based on CACNG6 (Hsa)
- tap2.L (transporter 2, ATP-binding cassette, sub-family B (MDR/TAP) L homeolog): implicated via orthology, IEA based on TAP2 (Hsa)
- ptgfr.L (prostaglandin F receptor (FP) L homeolog): implicated via orthology, IEA based on PTGFR (Hsa)
- ptger2.S (prostaglandin E receptor 2 S homeolog): implicated via orthology, IEA based on PTGER2 (Hsa)
- ptgfr.S (prostaglandin F receptor (FP) S homeolog): implicated via orthology, IEA based on PTGFR (Hsa)
- ptger2.L (prostaglandin E receptor 2 L homeolog): implicated via orthology, IEA based on PTGER2 (Hsa)
- ptgs2.S (prostaglandin-endoperoxide synthase 2S homeolog): marker via orthology, IEA based on PTGS2 (Hsa)
- alox5.S (arachidonate 5-lipoxygenase S homeolog): implicated via orthology, IEA based on ALOX5 (Hsa)
- cacng6.L (calcium channel, voltage-dependent, gamma subunit 6 L homeolog): implicated via orthology, IEA based on CACNG6 (Hsa)
- ptger4.L (prostaglandin E receptor 4 L homeolog): marker via orthology, IEA based on PTGER4 (Hsa)
- fancc.L (FA complementation group C L homeolog): implicated via orthology, IEA based on FANCC (Hsa)
- tbx21.S (T-box 21 S homeolog): implicated via orthology, IEA based on TBX21 (Hsa)
- ptger3.S (prostaglandin E receptor 3 S homeolog): implicated via orthology, IEA based on PTGER3 (Hsa)
- cysltr1.L (cysteinyl leukotriene receptor 1 L homeolog): marker via orthology, IEA based on CYSLTR1 (Hsa)
- tbxa2r.L (thromboxane A2 receptor L homeolog): implicated via orthology, IEA based on TBXA2R (Hsa)
- ptger4.S (prostaglandin E receptor 4 S homeolog): marker via orthology, IEA based on PTGER4 (Hsa)
- ltc4s.2.L (leukotriene C4 synthase, gene 2 L homeolog): implicated via orthology, IEA based on LTC4S (Hsa)
- cysltr1.S (cysteinyl leukotriene receptor 1 S homeolog): marker via orthology, IEA based on CYSLTR1 (Hsa)
- tbxa2r.S (thromboxane A2 receptor S homeolog): implicated via orthology, IEA based on TBXA2R (Hsa)

Further genes annotated to more specific terms (2):
- nos2.L (nitric oxide synthase 2 L homeolog)
- nos2.S (nitric oxide synthase 2 S homeolog)

Identifier: DOID:0080822
Synonyms: AERD; aspirin exacerbated respiratory disease; aspirin-induced asthma; Aspirin Induced Asthmas; Aspirin Induced Asthma Syndrome; Aspirin-Induced Asthma Syndromes
Parent terms: is a drug allergy; is a intrinsic asthma
Child terms with annotated genes: asthma, nasal polyps, and aspirin intolerance (6)
